chemical compound accumulation: absent (heme)
Saccharomyces cerevisiae S288C, Saccharomyces Genome Database phenotype annotations

Parent terms: is a chemical compound accumulation: absent

Genes whose perturbation gives this phenotype (4):
- HEM12 (uroporphyrinogen decarboxylase HEM12): unspecified, classical genetics PMID:7035824
- HEM13 (coproporphyrinogen oxidase): unspecified, classical genetics PMID:7035824
- HEM14 (oxygen-dependent protoporphyrinogen oxidase): unspecified, classical genetics PMID:7035824
- HEM15 (ferrochelatase HEM15): unspecified, classical genetics PMID:7035824
